Organism: Homo sapiens
Source: ChEA3 tissue library, upper GI
Content: genes co-expressed with the factor in samples of this tissue

Co-expressed genes (300):
RPAP2, INTU, NOPCHAP1, TOGARAM2, TMEM45A, CCDC122, FAM228B, MIPOL1, FAM241A, FCRL5, CYP46A1, KIAA1328, ZC3H11D, CFAP54, FSIP2, TMEM212, REL, CYSLTR1, WDPCP, ASB3, TRAPPC3L, RP11-749H20.3, HLA-DQA1, ADAM32, IGHVII-30-43,
TTC7B, CLN5, CCDC169, KYNU, MCF2L2, CFAP69, ATP9B, FRK, GNRHR2, KLRD1, KPNA5, RILPL1, FBXO15, C2CD3, ODF2L, SZT2, SULT1B1, OPHN1, ZNF493, RP11-574M7.1, CFLAR, SYTL2, CACNA1A, HNRNPA1P54, RP11-286N22.8,
ATXN3, PARP15, SOD2, SPATA6L, NEDD4, SCD5, ASTN2, XAF1, CCDC144A, ZNF37BP, SLC35E3, MAB21L3, ACOT11, REXO1L1P, PUS7L, CHST12, FAM221A, L2HGDH, FCAR, ABCC9, SHISA9, TBC1D8B, ADAMTSL3, SMAD2, PGBD4,
PEAK1, ZNF397, RPS6KA5, SLFN12L, PCDHA4, USHBP1, LPIN1, POTEC, SPTLC3, MMS22L, ZSCAN30, TPTEP1, GPR137C, ZBTB8B, ABCA9, ZNF471, FAM111B, TPRXL, EFR3B, ZNF382, SFT2D2, TFPI, ANKRD20A8P, RP1-76C18.1, SPP2,
KIR3DX1, FBXL18, MPV17L, SSH1, RP11-536C10.3, DDHD1, CLN3, GBP4, TPH2, SRD5A1, PTGIR, TCAF2, TRIM73, OPA3, RP11-325O24.5, USP33, FER, MTHFD2P1, CATSPERG, ZNF121, PSG6, LCLAT1, BLOC1S6, C5AR2, KCNJ15,
CDKL5, FTO, NUGGC, ZNF37A, ANKRD36BP2, AC073333.1, SAG, CCR4, ZNF562, AC009299.4, GLIPR1L2, ERVW-1, NPM1P40, FGF23, CFAP251, EFHC1, ACBD7, AP002962.1, ADH4, AP4S1, HTN3, ZNF280B, CA5A, COL8A1, EXPH5,
CTD-2062F14.2, MORC4, AC109486.1, TRIM72, MTO1, RP3-428A13.1, ZNF445, YIPF4, AC131056.6, RP11-126M14.1, MYO15A, KRT18P35, GOLGA8G, HTN1, IFI44L, AC005255.6, ZNF70, KLHL34, TAF8, RP11-124L9.2, KCNV1, CT45A8, DPPA4, SDC3, ZNF268,
RP11-580J4.1, ZSWIM1, CYP4F9P, OR4N2, SCAND2P, MX2, EIF4E, KARS1P3, KLLN, TSLIG3C, ORC4, ZNF527, METTL21A, FYB2, PDE6A, SRGAP2B, LINC02898, RP11-274M17.1, SCIN, AL023875.1, PCDHGA6, NFX1, AC008914.1, GRAMD4P3, EML6,
SPINK9, ORAI2, RP11-111M22.2, PRRG3, MOSPD2, CYB5R5, LRRC69, SLC16A7, PLA2G4C, SAGE1, ZNF280D, SYAP1, ARHGAP28, SLC7A14, ZNHIT1, SLC16A10, AC008810.1, AL135745.1, PHLDB1, ZNF557, LYRM7, LPAL2, TRABD2A, ADGRE2, ZC3H8,
TNFRSF13C, ZNF791, C15orf40, SPPL2A, XRCC2, GDPGP1, NCMAP, ZBTB37, GABRA6, SP100, KCNJ3, CRX, EFCAB6, ZNF26, GCNT4, NXPE3, ZNF480, RP11-290O12.1, RP11-347C12.12, ARHGAP22, PDE12, RP11-153M7.3, PCDHB1, SPATA17, XKR9,
MGAT4C, CHST5, TTC39B, MTRFR, ARMC10, CYP3A5, GTF2IRD2B, NABP1, GPM6A, PXMP4, RP11-570J4.2, RASEF, TAAR5, VSTM1, SLC25A45, TNFRSF19, GJA8, GOLGA8EP, PDGFA, ZNF556, RP11-113I24.1, RP11-769N22.2, SON, SCYL3, ZNF225,
TIMM50, AP003068.18, TMEM106B, LRP12, ALPK1, PPM1N, SGK3, ZNF774, MTND1P23, SNRPBP1, USP49, MARK2P10, INO80C, ZNF83, AGGF1P10, CCL5, RP11-640I15.2, RP11-192C21.3, PDE3B, ZNF490, OR5A1, RPGRIP1, RP11-229P13.2, SULT1A1, RP3-435K13.1

Transcription factor: ZNF506 (zinc finger protein 506)
